Gene set: Cryofibrinogenemia
Species: Homo sapiens
Database: Enrichr library Rare Diseases AutoRIF ARCHS4 Predictions
Set type: genes associated with a disease
Resource: https://amp.pharm.mssm.edu/geneshot/

Genes (200):
A1CF, A2M, AADAC, ABCC2, ABCC6, ABCG5, ABCG8, ACOX2, ACSM2B, ACSM5, ADH1A, ADH1C, ADH4, ADH6, AFM, AGFG2, AGT, AGXT, AHSG, AKR1C4, ALB, ALDH4A1, AMBP, ANG, ANGPTL3,
AOX1, APCS, APOA2, APOA5, APOB, APOC1, APOC2, APOC3, APOC4-APOC2, APOF, APOH, APOM, ARG1, ARHGEF10L, ASGR1, ASGR2, ASL, ATRN, BAAT, BHMT2, BPIFB2, C1R, C1RL, C1S, C2,
C2orf72, C3, C3P1, C4A, C4B, C4BPA, C4B_2, C5, C6, C8A, C8B, C9, CCL15-CCL14, CES2, CFB, CFH, CFHR2, CFHR3, CFHR5, CFI, COL27A1, CP, CPB2, CREB3L3, CYP2C18,
CYP2C8, CYP2C9, CYP2D6, CYP2E1, CYP4A11, CYP4A22, CYP4F12, CYP4F2, CYP8B1, DPYS, ENTPD5, EPS8L2, F11, F12, F13B, F2, F5, F7, F9, FABP1, FGA, FGB, FGFR4, FGG, FGL1,
FMO5, FTCD, G6PC1, GCKR, GJB1, GLYCTK, GYS2, H6PD, HAO1, HGD, HGFAC, HNF4A, HP, HPD, HPN, HPR, HPX, HRG, HSD17B6, HYAL1, IGFBP1, IL13RA1, INHBC, ITIH1, ITIH2,
ITIH3, ITIH4, KHK, KNG1, LRP5, MAT1A, MBL2, MGAT4B, MLXIPL, MOGAT2, MST1, MST1P2, MTND4P20, MTTP, NR1H4, NR1I2, OAF, ORM1, ORM2, OTC, PAH, PCK1, PCK2, PGLYRP2, PLG,
PON1, POR, PROC, PRODH2, RP11-903H12.5, RP4-608O15.3, RP5-966M1.6, RRBP1, SAA4, SEC16B, SELENOP, SEMA4G, SERPINA1, SERPINA11, SERPINA3, SERPINA4, SERPINA5, SERPINA7, SERPINC1, SERPIND1, SERPINF2, SERPING1, SLC13A5, SLC17A4, SLC22A1,
SLC22A7, SLC25A47, SLC26A1, SLC28A1, SLC2A2, SLC38A3, SLC39A14, SLC39A5, SLC5A9, SLCO1B1, SLCO2B1, SMLR1, TAT, TDO2, TF, TM4SF5, TMPRSS6, TRIM15, UGT1A4, UGT2B10, UGT2B27P, UGT2B4, UGT2B7, UROC1, VTN
